HumanCyc Pathways
Organism: Homo sapiens
Source: Harmonizome
Sets of proteins participating in pathways from HumanCyc

## mitochondrial L-carnitine shuttle
Genes: CPT1A, CPT1B, CPT1C, CPT2, CRAT

## L-glutamine tRNA biosynthesis
Genes: GATB, QRSL1

## oxidized GTP and dGTP detoxification
Genes: NUDT1

## 1D-myo-inositol hexakisphosphate biosynthesis V (from Ins(1,3,4)P3)
Genes: IPMK, IPPK, ITPK1

## acetyl-CoA biosynthesis from citrate
Genes: ACLY

## glutamate dependent acid resistance
Genes: GAD1, GAD2, GLUL

## GDP-L-fucose biosynthesis II (from L-fucose)
Genes: FPGT, FCSK

## thiosulfate disproportionation III (rhodanese)
Genes: TST

## adenine and adenosine salvage III
Genes: ADA, HPRT1, PNP

## glutathione biosynthesis
The chemical reactions and pathways resulting in the formation of glutathione, the tripeptide glutamylcysteinylglycine, which acts as a coenzyme for some enzymes and as an antioxidant in the protection of sulfhydryl groups in enzymes and other proteins. (Gene Ontology, GO_0006750)
Genes: GCLC, GCLM, GSS

## oxidative ethanol degradation III
Genes: ACSS1, ACSS2, ACSS3, ALDH2, ALDH3A2, CYP2E1

## acyl carrier protein metabolism
Genes: AASDHPPT

## asparagine degradation
The chemical reactions and pathways resulting in the breakdown of asparagine, 2-amino-3-carbamoylpropanoic acid. (Gene Ontology, GO_0006530)
Genes: AGA, ASPG, ASRGL1, GOT1

## adenine and adenosine salvage I
Genes: APRT

## heme biosynthesis from uroporphyrinogen-III I
Genes: CPOX, FECH, PPOX, UROD

## L-serine degradation
The chemical reactions and pathways resulting in the breakdown of L-serine, the L-enantiomer of serine, i.e. (2S)-2-amino-3-hydroxypropanoic acid. (Gene Ontology, GO_0006565)
Genes: SDSL

## creatine-phosphate biosynthesis
Genes: CKB, CKM, CKMT2

## protein O-[N-acetyl]-glucosylation
Genes: OGA, OGT

## hydrogen sulfide biosynthesis (trans-sulfuration)
Genes: CTH

## NADH repair
Genes: NAXE, NAXD, GAPDH

## glycerol-3-phosphate shuttle
Genes: GPD1, GPD2

## phenylalanine degradation/tyrosine biosynthesis
Genes: PAH, PCBD1, PCBD2, QDPR

## lactose degradation III
Genes: GLB1, GLB1L3

## sulfate activation for sulfonation
Genes: PAPSS1, PAPSS2

## serotonin and melatonin biosynthesis
Genes: AANAT, ASMT, DDC, TPH1, TPH2

## UMP biosynthesis
The chemical reactions and pathways resulting in the formation of UMP, uridine monophosphate. (Gene Ontology, GO_0006222)
Genes: CAD, UMPS

## 5-aminoimidazole ribonucleotide biosynthesis
Genes: GART, PFAS, PPAT

## purine ribonucleosides degradation to ribose-1-phosphate
Genes: ADA, PGM2, PNP

## leukotriene biosynthesis
The chemical reactions and pathways resulting in the formation of leukotriene, a pharmacologically active substance derived from a polyunsaturated fatty acid, such as arachidonic acid. (Gene Ontology, GO_0019370)
Genes: ALOX5, DPEP1, DPEP2, GGT5, LTA4H, LTC4S

## threonine degradation
The chemical reactions and pathways resulting in the breakdown of threonine (2-amino-3-hydroxybutyric acid), a polar, uncharged, essential amino acid found in peptide linkage in proteins. (Gene Ontology, GO_0006567)
Genes: BCKDHA, BCKDHB, DBT, DLD, SDS, SDSL

